# intraciliary transport involved in cilium assembly

Organism: Canis lupus familiaris
Source: Gene Ontology annotations
Aspect: biological process
Evidence codes: IBA biological aspect of ancestor; IEA electronic annotation

The bidirectional movement of large protein complexes along microtubules within a cilium that contributes to cilium assembly.

Genes annotated directly (6):
- IFT56 (intraflagellar transport 56): involved in, IBA; IEA
- CEP131 (centrosomal protein 131): involved in, IEA; IBA
- DYNC2LI1 (dynein cytoplasmic 2 light intermediate chain 1): involved in, IEA; IBA
- IFT74 (intraflagellar transport 74): involved in, IBA; IEA
- PCM1 (pericentriolar material 1): involved in, IEA
- SSX2IP (SSX family member 2 interacting protein): involved in, IBA; IEA

Identifier: GO:0035735
Parent terms: is a intraciliary transport; part of cilium assembly
